# ocellus pigment biosynthetic process (GO:0008055)

Organism: Drosophila melanogaster
Source: FlyEnrichr library GO Biological Process 2018
Set type: genes annotated to a Gene Ontology biological process

Genes (19):
- bw (brown)
- ca (claret)
- car (carnation)
- cd (cardinal)
- cm (carmine)
- cn (cinnabar)
- dor (deep orange)
- g (garnet)
- kar (karmoisin)
- lt (light)
- mal (maroon-like)
- or (orange)
- p (pink)
- Rab32 (Rab32)
- rb (ruby)
- st (scarlet)
- v (vermilion)
- w (white)
- z (zeste)
